Organism: Bos taurus
Source: Gene Ontology annotations
Aspect: biological process
Evidence codes: ISS sequence or structural similarity

Genes annotated directly (1):
- DGAT2 (diacylglycerol O-acyltransferase 2): involved in, ISS

GO term: fat pad development
The progression of a fat pad from its initial formation to its mature structure. A fat pad is an accumulation of adipose tissue.
Identifier: GO:0060613
Parent terms: is a adipose tissue development
